Abnormal Chondrocyte Physiology MP:0009780
Mus musculus, Enrichr library MGI Mammalian Phenotype Level 4 2024

Set type: genes associated with a phenotype
Resource: http://www.informatics.jax.org/

Genes (25):
- Esr1 (estrogen receptor 1 (alpha))
- Col2a1 (collagen, type II, alpha 1)
- Ccn2 (cellular communication network factor 2)
- Thra (thyroid hormone receptor alpha)
- Wnt9a (WNT family member 9A)
- Papss2 (3'-phosphoadenosine 5'-phosphosulfate synthase 2)
- Cant1 (calcium activated nucleotidase 1)
- Mir140 (microRNA 140)
- Flnb (filamin, beta)
- Trip11 (thyroid hormone receptor interactor 11)
- Derl2 (Der1-like domain family, member 2)
- Thrb (thyroid hormone receptor beta)
- Comp (cartilage oligomeric matrix protein)
- Phex (phosphate regulating endopeptidase homolog, X-linked)
- Evc2 (EvC ciliary complex subunit 2)
- Phospho1 (phosphatase, orphan 1)
- Mia3 (MIA SH3 domain ER export factor 3)
- Fgfr3 (fibroblast growth factor receptor 3)
- Sfrp2 (secreted frizzled-related protein 2)
- Nlrp3 (NLR family, pyrin domain containing 3)
- Col27a1 (collagen, type XXVII, alpha 1)
- Nacc1 (nucleus accumbens associated 1, BEN and BTB (POZ) domain containing)
- Cav1 (caveolin 1, caveolae protein)
- Spon1 (spondin 1, (f-spondin) extracellular matrix protein)
- Glg1 (golgi apparatus protein 1)
